# Brain_Freije04_595genes

Organism: Homo sapiens
Source: GeneSigDB
Tissue: Brain
Study organism: Human
Platform: Affymetrix human genome U133 (HG-U133A and HG-133B)
Source paper: PMID 15374961, TableS21

Supplementary Table S2. The prediction set; 595 probe sets; 397 from the HG-U133A array  and 198 from the HG-U133B array

Genes (484):
ABCC3, AC010441.1, ACSL1, ACTA2, ACTN1, ADAM12, ADAM8, ADAMTS1, ADAMTS2, ADCY2, ADCY8, ADM, AHNAK2, AHR, AKAP12, AKR1C3, ALOX5, ALOX5AP, AMER2, ANGPT2, ANGPTL4, ANKS1B, ANTXR2, ANXA1, ANXA2,
ANXA2P2, APC2, ARL4C, ARPP21, ARSD, ASPM, ASS1, ATF3, ATP2B2, ATP8A2, AURKB, BCAN, BCAT1, BCL11A, BCL2A1, BCL3, BGN, BHLHE40, BIRC5, BMP2, BUB1B, C1orf162, C1QL1, C1QTNF4, C1R,
C1S, C5AR1, C7, CA12, CACNA1E, CALCRL, CALN1, CAMK4, CAPG, CARNS1, CAV1, CAV2, CAVIN1, CBLN2, CBR1, CBS, CCDC85A, CCL2, CCNB1, CD14, CD163, CD58, CDC20, CDCA7, CDCA7L,
CDK1, CDK6, CDKN3, CELF4, CEMIP, CEMIP2, CENPF, CENPK, CENPU, CFB, CFD, CFI, CHRM1, CKS2, CLIC1, CNTN3, COBLL1, COL12A1, COL1A1, COL1A2, COL3A1, COL5A1, COL5A2, COL6A2, COL6A3,
COL8A1, COL8A2, COL9A3, CP, CPLX1, CPLX2, CRB1, CRNDE, CRTAC1, CRYBG1, CSDC2, CSMD1, CSTA, CTHRC1, CTSC, CTSZ, CXADR, CXCL14, CXCL2, CXCL8, CXCR4, CYP1B1, CYTOR, DAAM2, DCN,
DDX17, DLG2, DLGAP1, DLL3, DPYD, DRAM1, DSCAML1, DTL, DTNA, DYNLT3, ECT2, EDNRB, EFEMP2, EGR1, ELAVL2, EMP3, ENHO, ENPP2, EPCIP, EPHA3, EVA1C, F11R, F13A1, FAM110B, FAM20C,
FBLN1, FBLN2, FBXW7, FCGR2B, FCGR2C, FCGR3B, FERMT1, FGF12, FHL2, FKBP1B, FKBP9P1, FLRT1, FN1, FNDC3B, FOXM1, FRY, FRZB, FSTL1, FSTL5, FUCA1, FXYD1, FXYD5, FXYD7, G0S2, GABRA1,
GABRB2, GABRB3, GALNT13, GAS2L3, GBP1, GBP3, GDF15, GJC1, GLRB, GOLIM4, GPNMB, GPX8, GRAMD2B, GSAP, H19, HDAC4, HEY2, HHATL, HILPDA, HK2, HMGN5, HMOX1, HOXB2, HOXB3, HOXD10,
HS3ST2, HS3ST4, HTATIP2, ICAM1, ID4, IER5L, IGF2, IGF2BP2, IGFBP2, IGFBP4, IGFBP6, IL13RA2, IL1R1, IL1R2, IL7R, INS-IGF2, IQGAP1, ISLR, ITGA1, ITGA2, ITGB5, JPH3, JPH4, KCNIP3, KCNJ9,
KCNN2, KCNN3, KCNQ5, KIF20A, KIF4A, KLHDC8A, KLRC1, KLRC3, KSR2, LAMB1, LATS2, LDHA, LGALS1, LGALS3, LHX2, LIF, LINC01503, LITAF, LOX, LOXL2, LRP1B, LRP4, LTBP2, LUM, LY96,
LYZ, MAFF, MAL2, MAN1C1, MAP4, MAPT, MARCKS, MCM2, MCM5, MCUB, MEG3, MELK, MET, METRNL, MGAT4C, MGP, MICAL2, MICALL2, MIR21, MIR568, MMP9, MN1, MOXD1, MRC2, MS4A6A,
MTHFD2, MX1, MYL9, MYLK, MYO16, MYOF, NALCN, NAMPT, NAPB, NAPSB, NCAM1, NCF2, NDRG2, NEAT1, NEGR1, NEK2, NET1, NFKBIZ, NGEF, NID2, NKAIN4, NMB, NNMT, NPNT, NPTX2,
NR2F2, NRG3, NRN1, NRP1, NRSN1, NTRK2, NUAK1, NUSAP1, OCIAD2, OSBPL11, OSMR, P2RY12, P4HA2, PABPC1L, PACSIN1, PBK, PCLAF, PCP4, PDE1A, PDE4DIP, PDE8B, PDLIM1, PDLIM3, PDLIM4, PEX5L,
PHLDA2, PIMREG, PKIB, PLA2G5, PLAT, PLAU, PLAUR, PLBD1, PLIN2, PLP2, POGLUT3, PPP1R3B, PRC1, PRPS2, PRRT1, PRSS23, PTGFRN, PTPN5, PTTG1, PTX3, RAB11FIP4, RAB15, RAB34, RAB3C, RASGRF2,
RASL10A, RASSF4, RBFOX3, RBMS1, RBP1, RCAN1, RCAN2, RDH10, REPS2, RGS4, RHOJ, RIMS1, RNASE1, RND2, RNF135, RNU1-1, RP11-456A18.1, RP11-701H24.2, RPA3, RRM2, RUNX1, RYR3, S100A11, S100A11P1, S100A4,
S100A8, SAT1, SCG3, SCN2A, SCN2B, SCN3A, SECTM1, SEL1L3, SEMA3C, SEPTIN6, SERPINA1, SERPINA3, SERPINE1, SERPINF1, SERPING1, SHC1, SKAP2, SLC15A2, SLC16A10, SLC16A3, SLC24A3, SLC25A24, SLC2A10, SLC2A3, SLC4A4,
SLC60A1, SLC7A1, SLIT2, SMOC1, SNCA, SNX10, SOCS3, SORBS1, SORBS2, SPHKAP, SPOCD1, SPON1, SPP1, SPX, SQOR, SRGN, SSX2IP, STAB1, STAT6, STEAP3, STOX1, STX1B, STXBP5, STXBP6, SV2B,
SVOP, SYN2, SYNPO, SYNPR, SYT13, SYT4, TACC3, TAGLN, TAGLN2, TCIRG1, TENT5A, TGFBI, TGIF1, TGM2, THBD, THBS1, THRA, TIMP1, TIMP3, TJP2, TM4SF1, TMEM100, TMEM130, TMSB10, TMSB15A,
TMT1B, TNFAIP3, TNFAIP8, TOP2A, TOX, TPBG, TPM2, TPX2, TTC9B, TUBB6, TYMS, U7, UACA, UBE2C, UBE2QL1, UBE2T, UNC5A, UPP1, UST, VCAN, VEGFA, VSIG4, WEE1, XAF1, ZBTB20,
ZDHHC22, ZEB1, ZHX2, ZMYND11, ZNF367, ZNF488, ZNF711, ZNF766, ZWINT
